Organism: Danio rerio
Source: Gene Ontology annotations
Aspect: molecular function
Evidence codes: IEA electronic annotation

Genes annotated directly (2):
- dhx32b (DEAH-box helicase 32b): enables, IEA
- dhx8 (DEAH-box helicase 8): enables, IEA

Further genes annotated to more specific terms (53):
ddx61, upf1, helz, ddx5, aqr, tdrd12, ddx39aa, dhx37, ddx46, dhx40, eif4a2, dhx33, ythdc2, dhx9, ddx42, ddx17, ddx21, ddx52, eif4a3, ddx3xb, dhx57, ddx20, ddx41, ddx24, dhx58,
ddx55, mov10b.2, g3bp1, ascc3, snrnp200, ddx39b, ddx51, mov10a, dhx36, ighmbp2, ddx4, skic2, dhx35, ddx3xa, ddx43, tdrd9, ddx10, ddx6, mov10b.1, ddx31, supv3l1, dhx30, ddx23, dhx29, dhx15,
mov10l1, dhx32a, dhx34

GO term: ATP-dependent activity, acting on RNA
Catalysis of the reaction: ATP + H2O = ADP + phosphate; this reaction requires the presence of RNA, and it drives another reaction.
Identifier: GO:0008186
Synonyms: ATPase activity, acting on RNA; ATPase, acting on RNA; RNA-dependent adenosinetriphosphatase activity; RNA-dependent ATPase activity
Parent terms: is a ATP-dependent activity
Child terms with annotated genes: RNA helicase activity (55); DNA/RNA helicase activity (2)
